Organism: Rattus norvegicus
Source: Alliance of Genome Resources disease annotations
Evidence codes: IEA electronic annotation

Associated genes (1):
- Ficd (FIC domain protein adenylyltransferase): implicated via orthology, IEA based on FICD (Hsa)

Disease: hereditary spastic paraplegia 92
A hereditary spastic paraplegia that has material basis in homozygous or compound heterozygous mutation in the FICD gene on chromosome 12q23.
Identifier: DOID:0070644
Synonyms: autosomal recessive spastic paraplegia 92; SPG92
Parent terms: is a autosomal recessive disease; is a hereditary spastic paraplegia
